Organism: Saccharomyces cerevisiae S288C
Source: Alliance of Genome Resources disease annotations
Evidence codes: IEA electronic annotation

Associated genes (1):
- GLR1 (glutathione-disulfide reductase GLR1): marker via orthology, IEA based on GSR (Hsa)

Disease: diabetic cataract
A cataract that is characterized by loss of lens transparency secondary to hyperglycemia related to diabetes mellitus.
Identifier: DOID:13328
Parent terms: is a cataract; is a Diabetes Complications
